Organism: Saccharomyces cerevisiae S288C
Source: Saccharomyces Genome Database phenotype annotations

Genes whose perturbation gives this phenotype (1):
- RAD5 (DNA helicase RAD5): reduction of function, classical genetics, 4-fold induction of 4NQO-associated recombination compared to 9-fold for wild-type PMID:28596989; reduction of function, classical genetics, 2.7-fold induction of 4NQO-associated recombination compared to 9-fold for wild-type PMID:28596989

Phenotype: mitotic recombination: decreased (4-nitroquinoline N-oxide)
Parent terms: is a mitotic recombination: decreased
